Organism: Homo sapiens
Source: Harmonizome dataset CTD Gene-Disease Associations
Set type: disease
Association: gene-disease associations by manual literature curation
Measurement: association by literature curation

Genes (10):
- ERF (ETS2 repressor factor)
- BBS9 (Bardet-Biedl syndrome 9)
- WDR35 (WD repeat domain 35)
- FGFR2 (fibroblast growth factor receptor 2)
- BMP2 (bone morphogenetic protein 2)
- IFT122 (intraflagellar transport 122)
- TWIST1 (twist family bHLH transcription factor 1)
- TCF12 (transcription factor 12)
- NELL1 (neural EGFL like 1)
- EFNB1 (ephrin B1)

Set: Craniosynostoses
Link: http://ctdbase.org/detail.go?type=disease&acc=MESH:D003398
